SP110 (SP110 nuclear body protein)
Homo sapiens, RegNetwork

Targets (1):
- NDUFV2 (NADH:ubiquinone oxidoreductase core subunit V2)
